# RMDN1

Organism: Homo sapiens
Source: miEAA, miRTarBase mature

microRNAs (54):
- hsa-miR-34b-3p
- hsa-miR-7977
- hsa-miR-186-3p
- hsa-miR-4662a-5p
- hsa-miR-30c-1-3p
- hsa-miR-3122
- hsa-miR-3689b-3p
- hsa-miR-6739-5p
- hsa-miR-510-5p
- hsa-miR-4470
- hsa-miR-3664-3p
- hsa-miR-4284
- hsa-miR-4684-5p
- hsa-miR-16-5p
- hsa-miR-940
- hsa-miR-6808-5p
- hsa-miR-3913-5p
- hsa-miR-548as-3p
- hsa-miR-6780a-5p
- hsa-miR-6788-5p
- hsa-miR-30b-3p
- hsa-miR-124-3p
- hsa-miR-24-3p
- hsa-miR-3121-5p
- hsa-miR-450a-1-3p
- hsa-miR-3675-3p
- hsa-miR-506-3p
- hsa-miR-4668-5p
- hsa-miR-6849-3p
- hsa-miR-6771-3p
- hsa-miR-942-3p
- hsa-miR-6733-5p
- hsa-miR-887-5p
- hsa-miR-323a-3p
- hsa-miR-17-5p
- hsa-miR-4786-5p
- hsa-miR-501-5p
- hsa-miR-3714
- hsa-miR-3153
- hsa-miR-7849-3p
- hsa-miR-3689c
- hsa-miR-4722-5p
- hsa-miR-6779-5p
- hsa-miR-3975
- hsa-miR-4695-5p
- hsa-miR-1273h-5p
- hsa-miR-6893-5p
- hsa-miR-6513-5p
- hsa-miR-30c-2-3p
- hsa-miR-4768-3p
- hsa-miR-3689a-3p
- hsa-miR-3910
- hsa-miR-769-5p
- hsa-miR-500a-5p
